Organism: Xenopus tropicalis
Source: Alliance of Genome Resources disease annotations
Evidence codes: IEA electronic annotation

Associated genes (1):
- cdh2 (cadherin 2): implicated via orthology, IEA based on CDH2 (Hsa)

Disease: arrhythmogenic right ventricular dysplasia 14
An arrhythmogenic right ventricular dysplasia that characterized by palpitations, chest pain, and presyncope and that has material basis in heterozygous mutation in the CDH2 gene on chromosome 18q12.
Identifier: DOID:0080959
Synonyms: arrhythmogenic right ventricular cardiomyopathy 14; ARVC14; ARVD14; familial arrhythmogenic right ventricular dysplasia 14
Parent terms: is a arrhythmogenic right ventricular cardiomyopathy; is a autosomal dominant disease
